Organism: Homo sapiens
Source: BloodGen3 blood transcription modules
Method: co-expression across 16 blood transcriptome conditions

Genes (105):
MIPEP, LOC644128, LOC400713, SARM1, TP53TG1, HS.121070, HS.400256, HS.497591, HS.555260, HS.576735, HS.576825, HS.86045, CROT, PRSS53, TAPT1-AS1, PACSIN1, TRMT61B, HABP4, HSPC047, CAPN12, METTL16, SEPTIN1, TELO2, OLFM1, ACY1, GUCA1B, NR2C1, DOP1A, ZNF525, ZNF34, HPS4,
SELENOI, PKD1, DDX51, PMS2, PLAG1, RIMS3, XIST, LOC554206, CACNA1H, MEI1, MSANTD2, ZNF431, DTX3, SWSAP1, ZNF285, ALMS1, TRNAU1AP, TMEM191B, ZNF772, SMC1A, SNORD35B, LEAP2, SMIM11, PRADC1, PPIP5K1,
ARMCX5, ZNF616, CD244, GCSAM, IL11RA, BNIP1, MOSMO, TMSB15B, NOXA1, NAT14, FDX2, CCS, ZNF154, DRC2, ASNS, ZNF35, ZNF594, SPATA7, C22orf46P, PPP1R3F, NMT2, L2HGDH, GPAM, LOC727762, EID3,
HAUS8, RAD17, ZNF133, SFMBT1, AK2, SNAP47, PTGDR, LOC401218, CRTAP, ERBB2, ZNF3, PCYT2, LOC650799, SLC41A1, SDHAF4, SNORA33, MED9, FAM241B, ZNF815P, WDR74, LOC285359, PTER, IBA57, LARS2

Module: M16.10
Module aggregate: A3
